Organism: Homo sapiens
Source: Harmonizome dataset Pathway Commons Protein-Protein Interactions
Set type: interacting protein
Association: protein-protein associations from low-throughput or high-throughput protein-protein interaction data
Measurement: association by data aggregation

Genes (182):
ARAP1, UTRN, IRS4, SPINDOC, PRKCD, MYCBP, MAP4K5, UBASH3B, TNS3, IRS2, AP2A2, ASAP2, WIPF3, CTTN, MYO1D, FASLG, GIT1, YWHAZ, DOCK5, MYO1C, GHR, PSG9, TGFB1I1, DEK, PIK3CA,
KHDRBS1, ERRFI1, IGF2BP1, SPTA1, SH3PXD2B, CD2AP, FRS2, STX16, GAREM1, AP2B1, PIK3R3, PPP1CA, CAD, PIK3C2B, CBLB, VAV3, CGA, EFS, KIT, WDR44, PTK2B, APP, PPM1B, NISCH, GAREM2,
PLCG1, TRIM47, PDGFRB, PRSS3, ABL1, DNPEP, GRB2, PTK2, HNRNPA2B1, BCAR1, PIK3R2, WASL, PTPN18, ARHGAP20, IFT20, ELMO2, HUNK, SNX18, TEX10, RBBP6, GAB1, SOS1, DNM2, CDH2, AP2A1,
CRK, MYH9, JAK2, PSTPIP2, S100A9, TNK2, MAP4K3, ASAP1, PPP5C, TEC, ANKS1A, PRKCA, GSN, INPPL1, DNAJA2, ARHGEF5, STAMBP, USP9Y, UGP2, PSTPIP1, TEK, PRKACA, PTPN11, NSF, ODR4,
ARHGAP12, AP2M1, UBC, PIK3R1, VASN, NTRK1, PLOD2, HACD3, SIRPA, LPXN, CTNNB1, EGFR, SORBS2, PPP1CC, YWHAQ, GANAB, PTPRJ, NUSAP1, USP9X, SLAIN2, BCR, S100A8, BAG6, TAB1, SEC16A,
DIAPH1, PXN, IRS1, THAP2, SMAD5, FGD6, NCKAP1, TTYH2, LCK, SLC25A13, PIK3CB, WDR77, HGS, CSK, GAB2, WAS, YWHAH, FAU, PDPK1, DOCK4, RBM19, INSR, WASF1, WIPF2, DNM1,
MYCBP2, PACSIN2, AGER, MET, GRIN2B, SHC1, YWHAG, SH2D5, YWHAB, PPP1R9B, WDR6, CBL, FLT3, NEDD9, SH3PXD2A, ERBB2, ELP1, EPS15L1, PIK3AP1, SYNJ1, WIPF1, YWHAE, CSRP1, EPN1, SOS2,
SLC25A5, KIRREL1, RADIL, ZFP2, DNM3, SLC25A6, TSG101

Gene set: PTPN12
protein tyrosine phosphatase, non-receptor type 12. The protein encoded by this gene is a member of the protein tyrosine phosphatase (PTP) family. PTPs are signaling molecules that regulate a variety of cellular processes including cell growth, differentiation, mitotic cycle, and oncogenic transformation. This PTP contains a C-terminal PEST motif, which serves as a protein-protein interaction domain, and may regulate protein intracellular half-life. This PTP was found to bind and dephosphorylate the product of the oncogene c-ABL and thus may play a role in oncogenesis. This PTP was also shown to interact with, and dephosphorylate, various products related to cytoskeletal structure and cell adhesion, such as p130 (Cas), CAKbeta/PTK2B, PSTPIP1, and paxillin. This suggests it has a regulatory role in controlling cell shape and mobility. Alternative splicing results in multiple transcript variants encoding distinct isoforms. [provided by RefSeq, Oct 2008] (NCBI Entrez Gene Database, 5782)
Link: http://www.ncbi.nlm.nih.gov/gene/5782
